neuronal dense core vesicle
Homo sapiens, SynGO expert annotations, shown on human orthologs

Identifier: GO:0098992
Parent terms: under presynapse
Child terms with annotated genes: neuronal dense core vesicle lumen (8); neuronal dense core vesicle membrane (6)

Genes annotated directly (28):
- BDNF (brain derived neurotrophic factor): (Intact tissue, Antibody, Electron Microscopy) PMID 22412021
- ADRB1 (adrenoceptor beta 1): (Intact tissue, Antibody, Electron Microscopy, Wide-field fluorescence, Mass-spectrometry) PMID 21321602
- GNAI2 (G protein subunit alpha i2): (Intact tissue, Antibody, Electron Microscopy, Wide-field fluorescence, Mass-spectrometry, Biochemical fractionation) PMID 21321602
- AVP (arginine vasopressin): (Intact tissue, Antibody, Electron Microscopy) PMID 30519837
- PDYN (prodynorphin): (Intact tissue, Antibody, Electron Microscopy) PMID 10098940
- NPY1R (neuropeptide Y receptor Y1): (Intact tissue, Antibody, Electron Microscopy) PMID 29775703
- HTR1D (5-hydroxytryptamine receptor 1D): (Intact tissue, Antibody, Electron Microscopy, Wide-field fluorescence) PMID 14645495
- APP (amyloid beta precursor protein): (Intact tissue, Antibody, Electron Microscopy, Confocal) PMID 29577889
- TAC1 (tachykinin precursor 1): (Intact tissue, Antibody, Electron Microscopy) PMID 6167867
- SCG2 (secretogranin II): (Intact tissue, Antibody, Electron Microscopy) PMID 21044184; (Cultured neurons, Antibody, Electron Microscopy) PMID 1918927
- CALCA (calcitonin related polypeptide alpha): (Intact tissue, Antibody, Electron Microscopy) PMID 9383204
- SLC18A2 (solute carrier family 18 member A2): (Intact tissue, Antibody, Electron Microscopy) PMID 8753875
- OXT (oxytocin/neurophysin I prepropeptide): (Intact tissue, Antibody, Electron Microscopy) PMID 3883189
- DVL1 (dishevelled segment polarity protein 1): (Intact tissue, Antibody, Electron Microscopy, Wide-field fluorescence, Mass-spectrometry) PMID 21321602
- ADRB2 (adrenoceptor beta 2): (Intact tissue, Cultured neurons, Antibody, Electron Microscopy, Wide-field fluorescence, Mass-spectrometry, Biochemical fractionation) PMID 21321602
- NPFF (neuropeptide FF-amide peptide precursor): (Intact tissue, Antibody, Electron Microscopy) PMID 1924889
- CALCRL (calcitonin receptor like receptor): (Intact tissue, Antibody, Electron Microscopy) PMID 17614212
- STXBP5L (syntaxin binding protein 5L): (Cultured neurons, Over-expression, Antibody, Confocal, Wide-field fluorescence, Microscopy, Western blot) PMID 28746398
- FZD8 (frizzled class receptor 8): (Intact tissue, Antibody, Electron Microscopy, Wide-field fluorescence, Mass-spectrometry) PMID 21321602
- PLCB2 (phospholipase C beta 2): (Intact tissue, Antibody, Electron Microscopy) PMID 21321602
- P2RX2 (purinergic receptor P2X 2): (Intact tissue, Antibody, Electron Microscopy, Wide-field fluorescence, Mass-spectrometry, Biochemical fractionation) PMID 21321602
- OPRD1 (opioid receptor delta 1): (Intact tissue, Cultured neurons, Antibody, Electron Microscopy, Wide-field fluorescence, Mass-spectrometry, Biochemical fractionation) PMID 21321602; (Intact tissue, Antibody, Electron Microscopy) PMID 7666182
- GRP (gastrin releasing peptide): (Intact tissue, Antibody, Electron Microscopy) PMID 2422591
- PLAT (plasminogen activator, tissue type): (Cultured neurons, Over-expression, Antibody, Confocal, Wide-field fluorescence) PMID 21976424
- CACNA2D1 (calcium voltage-gated channel auxiliary subunit alpha2delta 1): (Intact tissue, Antibody, Electron Microscopy, Wide-field fluorescence, Mass-spectrometry, Biochemical fractionation) PMID 21321602
- SST (somatostatin): (Intact tissue, Antibody, Electron Microscopy) PMID 2422591
- DMXL2 (Dmx like 2): (Intact tissue, Antibody, Electron Microscopy) PMID 25248098
- NPY (neuropeptide Y): (Intact tissue, Antibody, Electron Microscopy) PMID 29775703

Further genes annotated to more specific terms (12):
HCRT, SYT4, STXBP5, CRH, CCK, PENK, IGF1, ADCYAP1, SYT5, CADPS, GHRL, PTPRN
